Organism: Homo sapiens
Source: miEAA, miRWalk GO mature

microRNAs (414):
hsa-miR-422a, hsa-miR-30a-3p, hsa-miR-1307-3p, hsa-miR-499a-5p, hsa-miR-550a-3p, hsa-miR-99b-3p, hsa-miR-1285-3p, hsa-miR-125a-5p, hsa-mir-106a, hsa-let-7e-5p, hsa-miR-34b-3p, hsa-miR-335-5p, hsa-miR-1236-3p, hsa-miR-548b-3p, hsa-miR-152-3p, hsa-miR-1268a, hsa-miR-124-3p, hsa-miR-203a-3p, hsa-miR-93-5p, hsa-miR-342-3p, hsa-miR-153-3p, hsa-miR-146a-5p, hsa-miR-148a-3p, hsa-miR-15a-3p, hsa-miR-520b-3p,
hsa-miR-383-5p, hsa-miR-337-3p, hsa-miR-532-3p, hsa-miR-370-3p, hsa-miR-324-5p, hsa-miR-199a-5p, hsa-miR-630, hsa-miR-16-5p, hsa-miR-7-1-3p, hsa-miR-346, hsa-miR-455-3p, hsa-miR-190a-5p, hsa-miR-2110, hsa-miR-762, hsa-miR-744-5p, hsa-let-7b, hsa-miR-1296-5p, hsa-miR-184, hsa-miR-301b-3p, hsa-miR-26a-2-3p, hsa-miR-29b-3p, hsa-miR-214-3p, hsa-miR-32-5p, hsa-miR-100-5p, hsa-miR-941,
hsa-miR-219a-5p, hsa-miR-2116-3p, hsa-miR-1909-5p, hsa-miR-29c-3p, hsa-miR-1-3p, hsa-miR-361-5p, hsa-miR-181c-5p, hsa-miR-130b-5p, hsa-miR-877-5p, hsa-miR-505-3p, hsa-miR-10a-3p, hsa-miR-224-5p, hsa-miR-125a-3p, hsa-let-7b-5p, hsa-let-7f-2-3p, hsa-miR-181a-5p, hsa-miR-625-5p, hsa-miR-126-3p, hsa-miR-376a-3p, hsa-miR-18b-5p, hsa-miR-518b, hsa-miR-1301-3p, hsa-miR-133a-3p, hsa-miR-28-3p, hsa-miR-373-3p,
hsa-miR-199b-5p, hsa-miR-1229-3p, hsa-miR-10a-5p, hsa-miR-708-5p, hsa-let-7d, hsa-miR-34c-5p, hsa-miR-125b-5p, hsa-miR-298, hsa-miR-598-3p, hsa-let-7i-5p, hsa-miR-196b-3p, hsa-miR-513a-3p, hsa-miR-31-3p, hsa-miR-605-5p, hsa-miR-519d-3p, hsa-miR-302b-3p, hsa-miR-572, hsa-miR-204-5p, hsa-miR-34a-3p, hsa-miR-296-5p, hsa-miR-188-5p, hsa-miR-361-3p, hsa-miR-19b-1-5p, hsa-miR-628-3p, hsa-miR-182-5p,
hsa-miR-210-3p, hsa-miR-3188, hsa-miR-149-3p, hsa-miR-106a-5p, hsa-miR-595, hsa-miR-362-3p, hsa-miR-631, hsa-miR-423-3p, hsa-miR-29a-3p, hsa-miR-642a-5p, hsa-miR-519a-3p, hsa-miR-342-5p, hsa-miR-99b-5p, hsa-miR-425-5p, hsa-miR-21-5p, hsa-miR-200c-3p, hsa-miR-671-3p, hsa-miR-497-5p, hsa-miR-489-3p, hsa-mir-31, hsa-miR-148a-5p, hsa-miR-107, hsa-miR-503-5p, hsa-miR-181d-5p, hsa-miR-374b-5p,
hsa-miR-451a, hsa-miR-378c, hsa-let-7f-5p, hsa-miR-3934-5p, hsa-miR-671-5p, hsa-let-7c, hsa-miR-194-5p, hsa-miR-632, hsa-miR-140-3p, hsa-miR-30c-1-3p, hsa-miR-520a-3p, hsa-miR-339-5p, hsa-miR-302c-3p, hsa-miR-33a-5p, hsa-miR-16-1-3p, hsa-miR-3200-3p, hsa-miR-7-5p, hsa-miR-877-3p, hsa-miR-935, hsa-miR-652-3p, hsa-miR-142-5p, hsa-miR-502-3p, hsa-miR-320b, hsa-miR-663a, hsa-miR-99a-3p,
hsa-miR-222-3p, hsa-miR-18a-3p, hsa-miR-320a-3p, hsa-miR-126-5p, hsa-miR-330-5p, hsa-miR-99a-5p, hsa-miR-132-3p, hsa-miR-142-3p, hsa-miR-30b-3p, hsa-miR-328-3p, hsa-miR-320c, hsa-let-7i, hsa-miR-155-5p, hsa-miR-378a-5p, hsa-miR-195-5p, hsa-miR-1287-5p, hsa-miR-26b-3p, hsa-miR-939-5p, hsa-miR-423-5p, hsa-miR-193a-5p, hsa-miR-148b-5p, hsa-miR-589-5p, hsa-miR-802, hsa-miR-18a-5p, hsa-miR-95-3p,
hsa-let-7a-5p, hsa-miR-376a-5p, hsa-miR-1237-3p, hsa-miR-135b-5p, hsa-miR-1225-5p, hsa-miR-661, hsa-miR-34a-5p, hsa-miR-144-3p, hsa-miR-129-5p, hsa-miR-505-5p, hsa-miR-33b-5p, hsa-miR-3196, hsa-let-7c-3p, hsa-miR-449c-5p, hsa-miR-26a-5p, hsa-let-7g, hsa-miR-34b-5p, hsa-miR-449a, hsa-miR-28-5p, hsa-miR-150-5p, hsa-miR-106b-5p, hsa-miR-1915-5p, hsa-miR-135a-5p, hsa-miR-3663-3p, hsa-miR-186-5p,
hsa-miR-138-5p, hsa-miR-200b-3p, hsa-miR-377-3p, hsa-miR-3909, hsa-miR-146b-5p, hsa-miR-365a-3p, hsa-miR-454-3p, hsa-miR-191-3p, hsa-miR-542-3p, hsa-miR-30d-5p, hsa-miR-30e-3p, hsa-miR-139-5p, hsa-miR-3176, hsa-miR-615-3p, hsa-miR-519b-3p, hsa-miR-10b-5p, hsa-miR-31-5p, hsa-miR-17-5p, hsa-miR-484, hsa-miR-196a-5p, hsa-miR-187-3p, hsa-miR-206, hsa-miR-4326, hsa-miR-1225-3p, hsa-miR-589-3p,
hsa-miR-17-3p, hsa-miR-191-5p, hsa-miR-20a-5p, hsa-miR-522-3p, hsa-miR-874-3p, hsa-miR-30c-2-3p, hsa-miR-324-3p, hsa-miR-223-3p, hsa-miR-96-5p, hsa-miR-200a-3p, hsa-miR-559, hsa-miR-199a-3p, hsa-miR-1910-5p, hsa-miR-345-5p, hsa-miR-221-5p, hsa-miR-1226-5p, hsa-miR-301a-3p, hsa-miR-23b-5p, hsa-miR-136-5p, hsa-miR-1303, hsa-miR-193b-5p, hsa-miR-151a-3p, hsa-miR-429, hsa-miR-29b-2-5p, hsa-miR-27b-3p,
hsa-miR-450b-5p, hsa-miR-1247-5p, hsa-miR-515-3p, hsa-miR-421, hsa-miR-374a-5p, hsa-miR-151a-5p, hsa-miR-454-5p, hsa-miR-22-3p, hsa-miR-137-3p, hsa-miR-197-3p, hsa-miR-520c-3p, hsa-miR-520h, hsa-miR-449b-5p, hsa-miR-937-3p, hsa-miR-766-3p, hsa-miR-1914-3p, hsa-miR-24-2-5p, hsa-miR-19b-3p, hsa-miR-208b-3p, hsa-miR-217-5p, hsa-miR-92b-5p, hsa-miR-372-3p, hsa-miR-494-3p, hsa-miR-620, hsa-miR-744-3p,
hsa-miR-3177-3p, hsa-miR-132-5p, hsa-miR-504-5p, hsa-miR-1226-3p, hsa-miR-425-3p, hsa-miR-216b-5p, hsa-miR-15b-5p, hsa-miR-302d-3p, hsa-miR-506-3p, hsa-miR-19a-3p, hsa-miR-584-5p, hsa-miR-3615, hsa-miR-340-3p, hsa-miR-500a-3p, hsa-miR-612, hsa-miR-130a-3p, hsa-miR-1227-3p, hsa-miR-1180-3p, hsa-miR-1228-3p, hsa-mir-877, hsa-miR-501-5p, hsa-miR-24-3p, hsa-miR-140-5p, hsa-miR-339-3p, hsa-mir-106b,
hsa-miR-92b-3p, hsa-miR-1224-5p, hsa-miR-378a-3p, hsa-miR-181b-5p, hsa-miR-9-5p, hsa-miR-302a-3p, hsa-miR-299-3p, hsa-miR-885-5p, hsa-miR-338-3p, hsa-miR-519e-3p, hsa-miR-644a, hsa-miR-193b-3p, hsa-miR-30e-5p, hsa-miR-3131, hsa-miR-483-5p, hsa-let-7g-5p, hsa-miR-485-5p, hsa-miR-760, hsa-miR-218-5p, hsa-miR-185-5p, hsa-miR-520e-3p, hsa-miR-380-5p, hsa-miR-331-3p, hsa-miR-185-3p, hsa-miR-103a-3p,
hsa-miR-93-3p, hsa-miR-128-3p, hsa-miR-1270, hsa-miR-363-3p, hsa-miR-133b, hsa-miR-145-5p, hsa-miR-624-3p, hsa-miR-3943, hsa-miR-212-3p, hsa-miR-15a-5p, hsa-miR-433-3p, hsa-miR-92a-3p, hsa-miR-3187-3p, hsa-miR-221-3p, hsa-miR-326, hsa-miR-3605-3p, hsa-miR-106b-3p, hsa-miR-196b-5p, hsa-mir-491, hsa-miR-92a-1-5p, hsa-miR-940, hsa-miR-3620-3p, hsa-miR-483-3p, hsa-miR-3929, hsa-miR-25-3p,
hsa-miR-27a-3p, hsa-miR-657, hsa-miR-636, hsa-miR-639, hsa-miR-500a-5p, hsa-miR-491-5p, hsa-miR-186-3p, hsa-miR-26b-5p, hsa-miR-519c-3p, hsa-miR-3157-5p, hsa-miR-450a-5p, hsa-miR-626, hsa-miR-1914-5p, hsa-miR-216a-5p, hsa-miR-205-5p, hsa-miR-942-5p, hsa-miR-3619-5p, hsa-miR-143-3p, hsa-miR-30c-5p, hsa-miR-330-3p, hsa-miR-610, hsa-miR-450a-1-3p, hsa-miR-4286, hsa-miR-375-3p, hsa-miR-192-5p,
hsa-miR-130b-3p, hsa-miR-608, hsa-miR-1250-5p, hsa-miR-296-3p, hsa-miR-23a-3p, hsa-miR-576-5p, hsa-miR-769-5p, hsa-miR-1295a, hsa-miR-208a-3p, hsa-miR-149-5p, hsa-miR-148b-3p, hsa-miR-141-3p, hsa-miR-182-3p, hsa-miR-196a-3p, hsa-miR-654-3p, hsa-miR-193a-3p, hsa-miR-30b-5p, hsa-miR-299-5p, hsa-miR-129-1-3p, hsa-miR-30a-5p, hsa-miR-20b-5p, hsa-miR-98-5p, hsa-miR-22-5p, hsa-let-7d-5p, hsa-let-7c-5p,
hsa-miR-154-5p, hsa-miR-25-5p, hsa-miR-20a-3p, hsa-miR-215-5p, hsa-miR-129-2-3p, hsa-miR-590-3p, hsa-miR-23b-3p, hsa-miR-769-3p, hsa-miR-101-3p, hsa-miR-183-5p, hsa-miR-340-5p, hsa-miR-1260b, hsa-miR-424-5p, hsa-miR-122-5p

microRNA set: GO0005829 cytosol
